Abnormal Fourth Ventricle Morphology MP:0000828
Mus musculus, Enrichr library MGI Mammalian Phenotype Level 4 2024

Set type: genes associated with a phenotype
Resource: http://www.informatics.jax.org/

Genes (12):
Adamts3, Apaf1, Cp, Foxc1, Gsx2, L1cam, Lats2, Myh10, Pole4, Rb1, Tead1, Uchl5
